plasma membrane bounded cell projection
Bos taurus, Gene Ontology annotations

A prolongation or process extending from a cell and that is bounded by plasma membrane, e.g. a cilium, lamellipodium, or axon.

Identifier: GO:0120025
Parent terms: is a cell projection
Child terms with annotated genes: ruffle (124); uropod (8); cilium (631); lamellipodium (139); pseudopodium (10); cell projection membrane (222); bleb (3); muscle cell projection (3); neuron projection (783); microspike (1); macropinocytic cup (1); glial cell projection (10); podocyte foot (1); actin-based cell projection (157)
Aspect: cellular component
Further genes annotated only to more specific terms: 1511
Evidence codes: IEA electronic annotation

Genes annotated directly: located in, IEA (30):
- APC (APC regulator of WNT signaling pathway)
- APC2 (APC regulator of WNT signaling pathway 2)
- ATXN10 (ataxin 10)
- DRD1 (dopamine receptor D1)
- DRD5 (dopamine receptor D5)
- EPS8L2 (EPS8 signaling adaptor L2)
- F6QSX2
- HDAC6 (histone deacetylase 6)
- IFT46 (intraflagellar transport 46)
- INPP5E (inositol polyphosphate-5-phosphatase E)
- INPP5J (inositol polyphosphate-5-phosphatase J)
- IQGAP1 (IQ motif containing GTPase activating protein 1)
- IQGAP2 (IQ motif containing GTPase activating protein 2)
- IQGAP3 (IQ motif containing GTPase activating protein 3)
- KIF9 (kinesin family member 9)
- MYO1A (myosin IA)
- MYO1C (myosin IC)
- NRADD (neurotrophin receptor associated death domain)
- PDPK1 (3-phosphoinositide dependent protein kinase 1)
- PDZD7 (PDZ domain containing 7)
- PLCG1 (phospholipase C gamma 1)
- PLXND1 (plexin D1)
- PPP1R9A (protein phosphatase 1 regulatory subunit 9A)
- PPP1R9B (protein phosphatase 1 regulatory subunit 9B)
- SMO (smoothened, frizzled class receptor)
- SPEF1 (sperm flagellar 1)
- STX3 (syntaxin 3)
- USH1G (USH1 protein network component sans)
- UTRN (utrophin)
- VAMP7 (vesicle associated membrane protein 7)
